Organism: Homo sapiens
Source: Enrichr library PFOCR Pathways 2023
Set type: genes read from a pathway figure of a published paper
Resource: https://pfocr.wikipathways.org/

Genes (31):
AIM2, CGAS, HMGB1, IFI16, IFI203, IFI203-PS, IFI204, IFI205, IFI206, IFI207, IFI208, IFI209, IFI211, IFI213, IFI214, IL16, IRF3, IRF7, MAVS, MNDAL, MYD88, NLRP1, NLRP1B, NLRP3, TBK1,
TLR2, TLR3, TLR4, TLR7, TLR8, TLR9

Set: PMC4862319 F1
Study: PMC4862319
